Set: Noonan syndrome RAF1
Species: Homo sapiens
Database: Enrichr library Rare Diseases AutoRIF Gene Lists
Set type: genes associated with a disease
Resource: https://amp.pharm.mssm.edu/geneshot/

Genes (48):
- A2ML1 (alpha-2-macroglobulin like 1)
- ATP2A2 (ATPase sarcoplasmic/endoplasmic reticulum Ca2+ transporting 2)
- BRAF (B-Raf proto-oncogene, serine/threonine kinase)
- CBL (Cbl proto-oncogene)
- CIC (capicua transcriptional repressor)
- CPTP (ceramide-1-phosphate transfer protein)
- CR2 (complement C3d receptor 2)
- EGF (epidermal growth factor)
- ELK1 (ETS transcription factor ELK1)
- GRB2 (growth factor receptor bound protein 2)
- HP (haptoglobin)
- HRAS (HRas proto-oncogene, GTPase)
- IGF1 (insulin like growth factor 1)
- IGFBP3 (insulin like growth factor binding protein 3)
- IKBKG (inhibitor of nuclear factor kappa B kinase regulatory subunit gamma)
- IL6 (interleukin 6)
- INS (insulin)
- JAK2 (Janus kinase 2)
- KRAS (KRas proto-oncogene, GTPase)
- MAK (male germ cell associated kinase)
- MAP2K1 (mitogen-activated protein kinase kinase 1)
- MAP2K2 (mitogen-activated protein kinase kinase 2)
- MAPK1 (mitogen-activated protein kinase 1)
- MARCO (macrophage receptor with collagenous structure)
- MOK (MOK protein kinase)
- MTOR (mechanistic target of rapamycin kinase)
- MYH6 (myosin heavy chain 6)
- MYPN (myopalladin)
- NF1 (neurofibromin 1)
- NRAS (NRAS proto-oncogene, GTPase)
- PAH (phenylalanine hydroxylase)
- PROX1 (prospero homeobox 1)
- PTPN1 (protein tyrosine phosphatase non-receptor type 1)
- PTPN11 (protein tyrosine phosphatase non-receptor type 11)
- PTPN2 (protein tyrosine phosphatase non-receptor type 2)
- PUF60 (poly(U) binding splicing factor 60)
- RAC1 (Rac family small GTPase 1)
- RAF1 (Raf-1 proto-oncogene, serine/threonine kinase)
- RIT1 (Ras like without CAAX 1)
- SACS (sacsin molecular chaperone)
- SCAI (suppressor of cancer cell invasion)
- SHOC2 (SHOC2 leucine rich repeat scaffold protein)
- SOS1 (SOS Ras/Rac guanine nucleotide exchange factor 1)
- SOX18 (SRY-box transcription factor 18)
- SPRED1 (sprouty related EVH1 domain containing 1)
- SPRY1 (sprouty RTK signaling antagonist 1)
- STAT5B (signal transducer and activator of transcription 5B)
- TNF (tumor necrosis factor)
